Pathway: altered vascular endothelial growth factor signaling pathway involving proteins affecting its expression
Species: Rattus norvegicus
Database: Rat Genome Database Pathway Ontology annotations
Description: An altered VEGF signaling pathway due to mutation(s), any activity change in the proteins that regulate VEGF expression. They include transcription factors such as the hypoxia-inducible factor and the many proteins impacting on the stability and/or activity of these factors.
Identifier: PW:0000353
Parent terms: is a altered vascular endothelial growth factor signaling pathway
Evidence codes: IMP mutant phenotype; ISO sequence orthology

Genes annotated directly (2):
- Kdr (kinase insert domain receptor): IMP PMID:18221855
- Vegfa (vascular endothelial growth factor A): ISO PMID:18221855
